Organism: Homo sapiens
Source: ChEA3, ENCODE ChIP-seq library
Content: genes bound by the factor in one ENCODE ChIP-seq experiment

Putative targets (849):
SLC12A4, ETV3, RPS25, PIK3R3, NBPF1, OSGIN2, ABCB8, TRPC3, SYT10, APOBEC3G, ZNF521, PFKL, EIF4E, ENO1-AS1, CDK19, SLC4A1AP, CPSF4, ATXN2L, UNC45A, TM7SF3, TLE2, SNORD36C, DOK1, CTDNEP1, MIR4632,
ZNF668, PHF19, TBXAS1, VSTM2L, TOP3B, INSIG1, MIR1469, NCK2, ETS2, CLCN5, ROR2, UBE2E2, ACTB, PCNX1, TPD52L2, TBX1, AEBP2, LEMD3, TPI1P2, SEZ6L2, GLUL, ACER3, SFMBT1, SLC48A1, CHD3,
GNAI2, CHRAC1, VDR, FYN, CD2AP, ATXN7L1, TARBP2, CLK3, CCDC71L, IER5, ICA1, CALHM2, AGAP3, ISG15, FXYD5, ZMYND8, GRK3, TRAPPC4, BRD3OS, GNL3L, DIP2A, MCFD2, MIR4513, ZFAND3, CD58,
CDC27, HP1BP3, C2CD2L, EVA1B, BTBD3, DEGS1, PANK2, NSD3, LRP12, VEGFA, AKAP1, CALM3, DHRS7, TMEM120A, DLG5, LMO4, RCAN3AS, HIRA, FAM78A, TMEM184A, B4GALNT1, HDDC2, LRRC8C-DT, DYRK1A, FOS,
STEAP3, ATP1B1, ZFP69B, WHRN, STX16, BLOC1S4, TFDP1, GPD2, IER3, CD99L2, THAP7, DACT3, SUPT7L, HIPK2, ZC3H4, AP1S3, AQP1, PI4K2B, ATRIP, RNF182, GJC2, ZNF74, GPC5, KLK1, MIR4710,
RALB, FIS1, GTF2I, EZR, ARHGAP1, MIR125A, H3-3A, ITPRID2, PRKCQ, CUL3, MAGEA8, PLEKHH3, DBNL, GTPBP3, SHOX2, LLGL2, CYFIP1, CAHM, PAQR4, RENBP, ABCA15P, KIF26B, ZNF718, COTL1, TMEM242,
MVB12A, CST6, RCAN3, APPBP2, SYNJ2, RNPEP, MDGA1, BCR, JDP2, CCDC8, LINGO1, SPAST, ZMYND11, SLC6A9, CHRD, SLC35B2, HIVEP2, FLNC, NPTN, NDUFAF4, CABP1, NOA1, TBC1D4, TTC7A, CRYGN,
GARS1, DMPK, MIR3684, MEX3C, SRGAP1, TSPOAP1, ZFP91, SOAT1, CCDC85B, GATAD1, MIR2116, ZNF622, ZHX1, CSRNP1, NAP1L5, ATXN1, CASP3, KRTDAP, WDR47, SETD1B, FNBP1L, PDS5A, CHD9, TCL1B, UNC5CL,
SLC16A3, ABCB9, AHDC1, CHCHD6, THNSL1, KCNAB2, MAP4, CLSPN, MEGF6, ZSWIM8, WDR26, PTCD1, SPIRE2, GLIPR1L2, BCAN, GP1BB, CCND2, NFE2L2, DNAAF2, SDF2L1, MBD1, IPO13, KCNQ1OT1, ZNF786, MRPS23,
DRAM1, ECD, FBXW11, RAP1A, EIF3G, TSHZ3, ZFYVE1, HNRNPF, HNRNPLL, KMT2B, TCEAL1, APOC1, CCDC136, RCE1, RICTOR, RC3H2, SNAP29, ARIH1, RAVER1, P4HB, AKAP11, PLAUR, SLC25A6, MPP3, JMY,
ZNRF2P1, SEPTIN8, NOP16, PSME4, SGMS1, CRYAB, MCTP1, RAB11FIP2, EML3, KCMF1, RGS5, TRIAP1, ANKRD33B, JUN, MIR663A, ARID1B, RBPJL, SRSF3, GCLC, SPRED1, PRKAA1, METTL21A, FAM149B1, NPHP4, SSPOP,
REEP6, STT3B, SOCS1, NCOA2, NPBWR1, SLC1A4, MYC, ZNF8, ANKS1B, MRPL55, FER, SNCA, CAPN1, LEKR1, APOBEC3F, ERICH6, IRF2, NEDD4, STIM1, TYRO3, RGS9, MAP3K5, WIPF3, USP25, MACF1,
TMEM164, UBE2H, KCNN4, DLK1, HMGA1P7, TRIM33, SNX33, RALGPS1, INTS3, STON1-GTF2A1L, IREB2, DDIT4, RILPL2, FGFR3, RSL24D1, ACVR1, APC, ARL6IP6, LHX2, PTGFRN, RRAS, H3P6, MTMR9, MORN1, PJVK,
LUC7L2, CNKSR3, SCMH1, SETD7, RNF8, DBP, KLF9, RPP25, RAB5A, SRC, TMEM119, PUS7, AKT1S1, RBM45, SLC25A40, AHNAK, MED15, PYCARD, HTRA3, PIP4K2A, LINC-PINT, CTTN, MKLN1, FIBCD1, POLR2B,
POU3F2, EXPH5, ELFN2, FOXA2, ELF4, PRPS2, FITM2, WWC3, MIR19B1, PDS5B, CEACAM21, MAD2L1BP, TATDN2, DSTYK, UBTF, ZFP91-CNTF, PPP1R9B, SPRY2, BHLHE40, ITPKA, TMUB1, EIF4ENIF1, TMEM17, SAC3D1, EPB41,
FASTK, CA11, IRX5, CACNB3, MIR663B, RALBP1, EGR1, GINS2, NSG2, FIBP, FOXP4, ROM1, GPR153, ANO8, TBC1D17, CLDN15, SPINT1, BRD9, ARL5A, RSF1, ZNF398, EREG, CRYM, AFG3L2, HDGF,
TUT4, PPOX, FBXL19-AS1, HSPB2, ZFHX2, CLIP2, DUSP16, CDK13, IMP3, RNF122, ADAMTS3, CAMSAP2, EXOSC3, SETD1A, CASP8, IGF1R, THEM4, ZNF148, RER1, CDKN1A, TSPO2, ULK3, TNPO3, MRPL40, ZNF646,
MIR20A, ALMS1, DOCK7, PALS2, HNRNPUL2-BSCL2, SNX30, LIN9, GPAT3, PTPRVP, MRC2, FAM117A, NUF2, MFSD11, KANK1, PABIR2, ESYT2, PRKD1, ZNF800, ZC3HAV1, PTPN23, ECM1, CENPN, EBI3, EPC2, CENPB,
CNST, KIF9, NPAT, KLHL18, DDI2, ST6GALNAC6, FRAT1, SUCLG2, MIR99B, CPAP, DRC8, PPP3CA, RGS10, RCSD1, QRFP, MIR17, MAML3, DIABLO, SOWAHD, NPBWR2, ADAMTSL2, NHLH1, SEMA6C, THPO, ING2,
OSBPL6, HHIPL2, APOBEC3D, UTP3, RABGEF1, GNAQ, PUS1, GNB1L, PIK3R1, TUBA1C, SPAG9, TMEM37, MYB, GPR162, SRSF2, ARL8B, AIF1L, ZDHHC14, ATP6V0E2, SPI1, SPACA6, RALA, PHRF1, RIPK2, ARID5B,
PAPSS1, MAP3K8, EIF1B-AS1, SNORD36A, TRPM5, CNOT4, MPPE1, YDJC, ITGB2, PCSK9, CRIP3, CCDC116, H3-3B, EIF1B, TMEM38B, CPEB2, MPC1, ENO1, SRSF8, WEE1, S100A1, LPXN, KIAA1328, HMGB2, SELENOF,
TRAF3IP2-AS1, ENKUR, ZYX, SHISA5, BTN2A2, MIR636, SLC6A18, SCAND1, TRIM11, PI4KA, UNC13D, PHF12, REPIN1, ICAM5, PHPT1, MIR19A, FOXD1, VAV1, RAI14, PBX2, MIA3, KRT10, GNG12, SCAF4, MIR142,
INSRR, KMT2E-AS1, STON1, HAR1A, GSE1, DDOST, LRRC8C, CDK5, WRNIP1, CXXC5, DOCK8, PBX1, SAAL1, LTA4H, FAM180B, TRAPPC9, ZNF467, MAP4K3, ATG16L2, DCAF5, ELOVL7, CITED2, MNX1-AS1, TIAL1, EHD2,
SQLE, DENND4A, GPC6, METAP1, CAV1, LPAR5, BAG3, SLC4A2, INTS1, ZNF425, CMIP, RP1L1, ZFAND5, RARS1, SSNA1, GLI3, AP1AR, EBF1, HOMER1, ASPHD1, SLC6A8, MSI2, ERBIN, GTPBP2, MRGPRE,
CSAD, MIR3650, ZNF768, HIGD2A, MAP7D1, THAP7-AS1, FCHSD2, FCGR2A, TPCN1, PTPN7, MYCL, KHNYN, ABCB10, CELF3, OXSR1, IL17RA, SEPTIN7, UCK2, TRPM7, EGR3, PPM1D, PRPF40A, ARL3, TRIM21, PNMA8A,
PRIMPOL, BAIAP3, ARPC5L, DOCK11, CDKN2AIP, TRIM14, IDUA, BICRA, ZNF408, THRB, PRKAB2, KMT2E, DUSP22, NEUROG2, CFD, GALNT11, ZNF181, UFSP1, MIR200C, NUDT18, CBLB, MAN1A2, SLC29A4, SMAD3, CCDC34,
RTN4, SNORD36B, DPP7, DCHS2, POGK, PDGFA, CRKL, BAIAP2L1, SNX14, SLC12A5, CBLN3, GART, ANKRD30BL, ATP5ME, TMEM63A, COMTD1, UBE2L3, ANAPC2, BCAT2, ERAP1, SAMD4A, EIF4G3, PPDPF, TFE3, RNASEH2C,
PPARGC1B, ATP6V1G2, BCL2L11, LRRC8B, SFXN2, DARS1, THAP5, ZP3, MANF, DDX6, CARD9, WASL, TPGS2, SEPTIN11, BPTF, PITPNC1, FGGY, TGFB1, P2RX1, GATC, PAK1, ARMC10, FBXL13, HDDC3, PHF21A,
ATM, CDK8, DNAJC22, PRAME, HNRNPUL2, RNF14, VGF, HEXIM1, MNX1, MEIS2, ADGRG3, FLNB, LARP1B, IRF2BPL, RAN, MARCHF3, FKBP9, EMP3, NALF1, RTBDN, CACNA2D4, SYNC, RHOC, HS2ST1, KIF1B,
MSX1, FYCO1, LHX6, RIDA, MIRLET7E, SATB2, TRMT6, TRAF4, SDC2, ATP11A, POP1, MIR17HG, ACAP3, TLR5, LANCL2, FANK1, APOBEC3B, NFKBIL1, DBF4, CORO1A, PPP1R14C, PHF23, PPM1L, ARSB, XPR1,
BMI1, TPM4, APLP2, BAIAP2, SNX18, REV3L, FAM43B, DOK4, SLC22A23, CDC14A, ZNF280C, MCM8, ACBD7, C1QTNF2, CNNM4, MIR92A1, ECI2, SYDE1, PRDX2, SRF, MIR4687, FRG1, CDC50A, MKRN1, ZNF593,
HIVEP1, ADCK5, BSPH1, SYDE2, NHLRC4, TFB2M, PACC1, MIR18A, GSDMD, SEMA7A, TSC22D4, MAP3K12, TES, NSD2, TPD52, TTC9C, ZNF595, TMEM123, RPS6KC1, KRT42P, DCUN1D4, CRNDE, CASC2, SP3, YJU2,
LOXL3, SON, MAPK8IP3, FUT8, TMBIM4, PPIL2, SLC39A13, PTPN12, IGF2BP3, EHD1, CRELD1, ITPR1, FOSL2, NEIL1, DNAJB9, PRKRA, STC2, FOXA1, ALX4, MIR141, HAR1B, C1QTNF12, TRIP13, KCTD3, ATXN10,
MTFMT, ABHD5, PTPN4, CUL1, CLTCL1, ARHGEF40, CDKN2C, ZIC2, SPATA2L, MIR4466, PSMB5, DRC10, PPP1R3B, KCNE3, ZNF740, SLC9B2, RREB1, RB1, FBXL19, QKI, TFR2, FOXH1, STX16-NPEPL1, DYNC1I1

Experiment (factor, cell type, genome): ZNF263 K562 HG19
